Compound: adenosine
Species: Homo sapiens
Database: DSigDB
Evidence: PubChem bioassay activity

Targets (3):
- MRGPRX1 (MAS related GPR family member X1)
- SLC5A7 (solute carrier family 5 member 7): IC50 0.199526 uM; IC50 0.570653 uM
- GALR3 (galanin receptor 3)
